Organism: Homo sapiens
Source: ChEA3 tissue library, ovary
Content: genes co-expressed with the factor in samples of this tissue

Co-expressed genes (300):
BPGM, DYNLRB1, SEM1, CLDN6, UBE2V1, S100A10, GPR87, PDLIM1, S100A11, HOXA3, YPEL5, MGST2, VGLL1, SUMO1, DGUOK, GNG5, EIF1B, OVOL1, TMEM60, CTSV, RP11-80I15.1, EIF1, NBDY, ATP6V1G1, MT-CYB,
NAA20, LGALSL, TRIB1, IQCK, MRPL22, ALPP, TGIF1, SAP18, KLF10, MID1, NDUFA12, CYP24A1, FGF18, TFG, GNAS, ATP5PF, ATF3, RP11-104D3.2, RP11-676M6.1, RP11-215P8.1, DPY30, SRP14, TCF7L2, KLF5, SMIM26,
FABP3, UGT1A6, RP11-848P1.7, RP11-168J18.6, RPSAP31, RP11-30K9.7, NDUFC1, H3-5, ETFRF1, MRPL47, TRAM1, SRP19, CTD-2643K12.1, BABAM2, PPIC, PSMA3, DUTP6, HMGN3, LACTB2, NSMCE2, MAP3K8, SDHAF3, EAPP, NOAZFP, PSMC1P5,
RAB19, ATP6V0E1, OCIAD2, TMEM139, PMS2P1, ANXA3, AP003419.11, KLK6, ABHD4, RTRAF, CTC-398G3.2, MT-CO2, TES, ATP5MF, ERG28, RP11-395L14.17, NGDN, ZBED2, LSM5, SF3B6, AC068137.13, HSPE1, PSME1, OST4, RAB5A,
AC003682.17, PDZD11, TMEM230, MORN2, GTF2A2, GTF2B, CTD-2124B8.2, PSME2, FASTKD5, RP11-481K9.4, AL022345.7, FUNDC1, RPS15AP25, TECR, REEP5, RP11-429H5.1, MRPL42P4, RP11-420C9.1, OSER1, DNAJB6, PIN4, PELI1, CPVL, LTO1P1, NME5,
RPLP0P11, RIPK2, HOXA4, ZC4H2, CTD-3141N22.1, ATP5F1BP1, PEX2, LXN, ZBED3, UPK1B, CTD-2503O16.1, RP1-95L4.4, RP11-329A14.2, RBX1, B3GNT7, PIERCE1, HNRNPH3, NOP10, RPSAP28, LYSET, RP4-713B5.2, UBE2B, TXNDC12, GTF2IP23, SCOC,
ABRACL, CTB-85P21.1, MTIF3, ING1, CD58, DAD1, MRPS21, ATP5MJ, UBE2NL, LRIF1, SHLD3, ANAPC13, CLIC3, AC114755.4, RLN2, OARD1, RP11-388B24.4, CTC-512J14.7, RP3-406A7.1, RAMAC, RP11-488L18.6, RP11-390F4.2, RBM4, DDX47, TAF9P3,
TPRKB, SPA17P1, DEDD, PSAT1, VN1R42P, RPL7AP38, RAB11A, NDUFV2P1, AC072052.7, RWDD2B, TINAGL1, DYNLT1, MARCKS, NFIL3, RP11-307I14.2, CLDND1, RND3, MRPL33, COPS2, RP13-33H18.1, ABITRAM, IER3IP1, AC104076.2, CST5, RP11-759L5.2,
ATP1B1, RP5-874C20.6, ACTBL2, ATP6V1F, ERH, PIERCE2, STMP1, MAB21L4, ISCA1P4, RP11-458F8.3, RP11-201K10.3, ABLIM1, RP11-420L9.2, NUTF2P7, SMIM30, PMAIP1, SKP1, VDAC2P2, SSBP1, UBTD2, GNAI2P1, CLCF1, COQ10B, SARNP, CTA-253N17.1,
AC104306.1, EFNA5, HSPE1-MOB4, TZMP1, CYSTM1, MRPL50, TXNL1, ARF4, BHLHE40, RP11-468E2.1, RP11-958J22.2, LAPTM4A, DRAM2, TCEAL9, HMGB3, PSMF1, ACP1, DUSP10, AC144568.4, STAMBP, RP11-475I24.1, CALB1, RPL7P5, RPL39P40, CTD-2369P2.12,
ZFAND2A, GABARAPL2, TIMCC, C14orf119, PPP2R5C, RP11-313E4.1, PSMB2, RP11-417L14.1, FAM3C2P, COMMD3, VCF2, CCL20, RPL21P28, ATP5PBP7, SPCS2, TMEM242, GGPS1, RNF5, RP11-886H22.1, CFL1P4, LCMT1, RPL15P1, IFRD1, GAPDHP51, KRTCAP2,
NFKBIA, PLAGL2, SERPINB5, NCBP2, DAAM1, RP11-402J6.3, ZSCAN12P1, TACSTD2, MAL, SNW1, PIGU, C1D, KLF4, MAPK1IP1L, LSM6, SNX24, COX6A1, CETN2, RRAGB, C16orf46, RPSAP11, BANF1, IMMP2L, MPC1, EEF1B2P2

Transcription factor: HES1 (hes family bHLH transcription factor 1)
